microRNA set: GO0001541 ovarian follicle development
Species: Mus musculus
Database: miEAA, miRWalk GO mature

microRNAs (35):
- mmu-let-7b-5p
- mmu-miR-106b-5p
- mmu-miR-124-3p
- mmu-miR-149-5p
- mmu-miR-150-5p
- mmu-miR-155-5p
- mmu-miR-15a-5p
- mmu-miR-16-5p
- mmu-miR-17-5p
- mmu-miR-181a-1-3p
- mmu-miR-181a-5p
- mmu-miR-190a-5p
- mmu-miR-195a-5p
- mmu-miR-20a-5p
- mmu-miR-20b-5p
- mmu-miR-210-3p
- mmu-miR-221-3p
- mmu-miR-222-3p
- mmu-miR-24-3p
- mmu-miR-26a-5p
- mmu-miR-30a-5p
- mmu-miR-30e-5p
- mmu-miR-324-3p
- mmu-miR-340-5p
- mmu-miR-34a-5p
- mmu-miR-34b-5p
- mmu-miR-34c-5p
- mmu-miR-375-3p
- mmu-miR-449a-5p
- mmu-miR-494-3p
- mmu-miR-497a-5p
- mmu-miR-503-5p
- mmu-miR-541-5p
- mmu-miR-9-5p
- mmu-miR-93-5p
